positive regulation of platelet activation
Canis lupus familiaris, Gene Ontology annotations

Any process that increases the rate or frequency of platelet activation. Platelet activation is a series of progressive, overlapping events triggered by exposure of the platelets to subendothelial tissue.

Identifier: GO:0010572
Parent terms: is a regulation of platelet activation; is a positive regulation of cell activation
Regulates: positively regulates platelet activation
Aspect: biological process
Evidence codes: IEA electronic annotation

Genes annotated directly: involved in, IEA (4):
GP9, PEAR1, SVEP1, TLR4
